Relations of Homo sapiens PPFIA4 in curated interaction databases, through Pathway Commons

PPFIA4 interacts with AGTPBP1 (IntAct/BioGRID/HPRD) [PMID 16713569]; CAST (HPRD) [PMID 12923177]; DISC1 (BIND) [PMID 14623284]; DNAJC5 (IntAct/BioGRID) [PMID 29997244]; ERC2 (BIND/BioGRID) [PMID 12923177]; GIT1 (BIND/BioGRID/HPRD) [PMID 12629171, 12923177]; GRB14 (BIND) [PMID 14623284]; NCOA2 (BioGRID) [PMID 11931740]; PLCG1 (IntAct) [PMID 17474147]; PLEKHA4 (BioGRID) [PMID 31091453]; PRC1 (BioGRID) [PMID 31586073]; WASF3 (HPRD) [PMID 12923177].